Gene list: PMC10534279__F4
Species: Homo sapiens
Database: Harmonizome dataset PFOCR Pathway Figure Associations 2024
Description: Growth differentiation factor 15 in cancer cachexia (Review) (Pathway Figure Optical Character Recognition, )
Study: PMC10534279
Link: https://pfocr.wikipathways.org/figures/PMC10534279__F4.html
Set type: pathway
Association: protein-pathway associations extracted from figures in published literature
Measurement: association by literature curation

Genes (15):
- BAX (BCL2 associated X, apoptosis regulator)
- CCL2 (C-C motif chemokine ligand 2)
- CRH (corticotropin releasing hormone)
- GC (GC vitamin D binding protein)
- GDF15 (growth differentiation factor 15)
- GFRAL (GDNF family receptor alpha like)
- MAP3K11 (mitogen-activated protein kinase kinase kinase 11)
- NPY (neuropeptide Y)
- POMC (proopiomelanocortin)
- RET (ret proto-oncogene)
- SMAD2 (SMAD family member 2)
- SMAD3 (SMAD family member 3)
- SMAD4 (SMAD family member 4)
- STAT3 (signal transducer and activator of transcription 3)
- TGFBR1 (transforming growth factor beta receptor 1)
